Organism: Homo sapiens
Source: DSigDB
Evidence: Therapeutic Target Database

Inhibitor (4):
- CA2 (carbonic anhydrase 2)
- CA1 (carbonic anhydrase 1)
- CA12 (carbonic anhydrase 12)
- CA14 (carbonic anhydrase 14)

Compound: indane-5-sulfonamide
